Organism: Homo sapiens
Source: miEAA, miRBase Seed family mature

microRNAs (1):
- hsa-miR-3149

microRNA set: UUGUAUG
